HP_REDUCED_CEREBRAL_WHITE_MATTER_VOLUME
Homo sapiens, MSigDB 2026.2.Hs, Human Phenotype Ontology

Reduced cerebral white matter volume. An abnormally low volume of the white matter of the brain. []

Exact source: HP:0034295

Members (66):
- INPP4A (inositol polyphosphate-4-phosphatase type I A)
- PPP3CA (protein phosphatase 3 catalytic subunit alpha)
- SRPK3 (SRSF protein kinase 3)
- NFU1 (NFU1 iron-sulfur cluster scaffold)
- TUBB2A (tubulin beta 2A class IIa)
- DNM1L (dynamin 1L)
- CTSA (cathepsin A)
- MTOR (mechanistic target of rapamycin kinase)
- CTNNA2 (catenin alpha 2)
- RNU4-2 (RNA, U4 small nuclear 2)
- ARF1 (ARF GTPase 1)
- CCT3 (chaperonin containing TCP1 subunit 3)
- RERE (arginine-glutamic acid dipeptide repeats)
- TMEM63B (transmembrane protein 63B)
- DNM1 (dynamin 1)
- FDXR (ferredoxin reductase)
- RNU2-2 (RNA, U2 small nuclear 2)
- CNTNAP2 (contactin associated protein 2)
- CHMP1A (charged multivesicular body protein 1A)
- ASXL2 (ASXL transcriptional regulator 2)
- GTPBP2 (GTP binding protein 2)
- WARS1 (tryptophanyl-tRNA synthetase 1)
- DHX9 (DExH-box helicase 9)
- NDUFA9 (NADH:ubiquinone oxidoreductase subunit A9)
- NAA80 (N-alpha-acetyltransferase 80, NatH catalytic subunit)
- WDR45B (WD repeat domain 45B)
- TMEM147 (transmembrane protein 147)
- BAIAP2 (BAR/IMD domain containing adaptor protein 2)
- FTH1 (ferritin heavy chain 1)
- NDUFA2 (NADH:ubiquinone oxidoreductase subunit A2)
- NDUFA6 (NADH:ubiquinone oxidoreductase subunit A6)
- NOTCH3 (notch receptor 3)
- PPFIA3 (PPFI scaffold protein A3)
- RAB11B (RAB11B, member RAS oncogene family)
- ITGAV (integrin subunit alpha V)
- KCNT2 (potassium sodium-activated channel subfamily T member 2)
- PIGL (phosphatidylinositol glycan anchor biosynthesis class L)
- KIF26A (kinesin family member 26A)
- ELFN1 (extracellular leucine rich repeat and fibronectin type III domain containing 1)
- SLITRK2 (SLIT and NTRK like family member 2)
- PI4K2A (phosphatidylinositol 4-kinase type 2 alpha)
- SPTAN1 (spectrin alpha, non-erythrocytic 1)
- RPS6KC1 (ribosomal protein S6 kinase C1)
- MPV17 (mitochondrial inner membrane protein MPV17)
- BCL11B (BCL11 transcription factor B)
- ASNS (asparagine synthetase (glutamine-hydrolyzing))
- GABRG2 (gamma-aminobutyric acid type A receptor subunit gamma2)
- JKAMP (JNK1/MAPK8 associated membrane protein)
- GABRA1 (gamma-aminobutyric acid type A receptor subunit alpha1)
- PCLO (piccolo presynaptic cytomatrix protein)
- ZNF335 (zinc finger protein 335)
- SPOUT1 (SPOUT domain containing methyltransferase 1)
- NANS (N-acetylneuraminate synthase)
- AHDC1 (AT-hook DNA binding motif containing 1)
- CLP1 (cleavage factor polyribonucleotide kinase subunit 1)
- CRLS1 (cardiolipin synthase 1)
- KLHL20 (kelch like family member 20)
- IREB2 (iron responsive element binding protein 2)
- HIVEP2 (HIVEP zinc finger 2)
- ESAM (endothelial cell adhesion molecule)
- UFC1 (ubiquitin-fold modifier conjugating enzyme 1)
- MDGA2 (MAM domain containing glycosylphosphatidylinositol anchor 2)
- NAA60 (N-alpha-acetyltransferase 60, NatF catalytic subunit)
- UNC13A (unc-13 homolog A)
- PYCR2 (pyrroline-5-carboxylate reductase 2)
- DHCR24 (24-dehydrocholesterol reductase)
